# dolichyl-phosphate beta-D-mannosyltransferase activity

Organism: Saccharomyces cerevisiae S288C
Source: Gene Ontology annotations
Aspect: molecular function
Evidence codes: EXP inferred from experiment; IBA biological aspect of ancestor; IDA direct assay; IEA electronic annotation; RCA reviewed computational analysis

Catalysis of the reaction: GDP-mannose + dolichyl phosphate = GDP + dolichyl D-mannosyl phosphate.

Genes annotated directly (1):
- DPM1 (dolichyl-phosphate beta-D-mannosyltransferase): enables, EXP PMID:15548536; IDA PMID:16549409; IDA PMID:3053713; EXP PMID:35028934; 3 more

Identifier: GO:0004582
Synonyms: dolichol-phosphate-mannose synthase activity; DPM synthase activity
Parent terms: is a mannosyltransferase activity
